aromatase
Homo sapiens, Harmonizome dataset GeneRIF Biological Term Annotations

Set type: biological term
Association: gene-biological term associations from literature-supported statements describing functions of genes
Measurement: association by literature curation

Genes (66):
- RET (ret proto-oncogene)
- CGA (glycoprotein hormones, alpha polypeptide)
- NR0B1 (nuclear receptor subfamily 0 group B member 1)
- TCF3 (transcription factor 3)
- CYP11A1 (cytochrome P450 family 11 subfamily A member 1)
- PTGER4 (prostaglandin E receptor 4)
- ATF1 (activating transcription factor 1)
- HSD17B8 (hydroxysteroid 17-beta dehydrogenase 8)
- VDR (vitamin D receptor)
- AHR (aryl hydrocarbon receptor)
- NR4A1 (nuclear receptor subfamily 4 group A member 1)
- NCOA3 (nuclear receptor coactivator 3)
- IL10 (interleukin 10)
- SMAD2 (SMAD family member 2)
- EGFR (epidermal growth factor receptor)
- SRD5A1 (steroid 5 alpha-reductase 1)
- CEBPB (CCAAT enhancer binding protein beta)
- USF2 (upstream transcription factor 2, c-fos interacting)
- STS (steroid sulfatase)
- ESR2 (estrogen receptor 2)
- PTGER3 (prostaglandin E receptor 3)
- BRCA1 (BRCA1 DNA repair associated)
- CRTC2 (CREB regulated transcription coactivator 2)
- JUNB (JunB proto-oncogene, AP-1 transcription factor subunit)
- LHCGR (luteinizing hormone/choriogonadotropin receptor)
- SF1 (splicing factor 1)
- RORA (RAR related orphan receptor A)
- MKI67 (marker of proliferation Ki-67)
- NR0B2 (nuclear receptor subfamily 0 group B member 2)
- CREB1 (cAMP responsive element binding protein 1)
- PTGS1 (prostaglandin-endoperoxide synthase 1)
- IL6 (interleukin 6)
- PTGS2 (prostaglandin-endoperoxide synthase 2)
- PPARGC1A (PPARG coactivator 1 alpha)
- SIRT1 (sirtuin 1)
- BAZ1B (bromodomain adjacent to zinc finger domain 1B)
- HSD17B2 (hydroxysteroid 17-beta dehydrogenase 2)
- VCAM1 (vascular cell adhesion molecule 1)
- AR (androgen receptor)
- STK11 (serine/threonine kinase 11)
- PTGER2 (prostaglandin E receptor 2)
- GDNF (glial cell derived neurotrophic factor)
- WT1 (WT1 transcription factor)
- IGF1R (insulin like growth factor 1 receptor)
- FSHR (follicle stimulating hormone receptor)
- JUND (JunD proto-oncogene, AP-1 transcription factor subunit)
- NR1H4 (nuclear receptor subfamily 1 group H member 4)
- IGF1 (insulin like growth factor 1)
- NR4A2 (nuclear receptor subfamily 4 group A member 2)
- SP1 (Sp1 transcription factor)
- CYP19A1 (cytochrome P450 family 19 subfamily A member 1)
- HSD17B1 (hydroxysteroid 17-beta dehydrogenase 1)
- TSPYL5 (TSPY like 5)
- FOXL2 (forkhead box L2)
- ESRRA (estrogen related receptor alpha)
- EP300 (EP300 lysine acetyltransferase)
- NR5A2 (nuclear receptor subfamily 5 group A member 2)
- PELP1 (proline, glutamate and leucine rich protein 1)
- TCL1A (TCL1 family AKT coactivator A)
- LEP (leptin)
- PTGER1 (prostaglandin E receptor 1)
- STAR (steroidogenic acute regulatory protein)
- ESR1 (estrogen receptor 1)
- SHBG (sex hormone binding globulin)
- MIF (macrophage migration inhibitory factor)
- NR5A1 (nuclear receptor subfamily 5 group A member 1)
